phosphothreonine residue binding
Canis lupus familiaris, Gene Ontology annotations

Binding to a phosphorylated threonine residue within a protein.

Identifier: GO:0050816
Parent terms: is a protein phosphorylated amino acid binding
Aspect: molecular function
Evidence codes: IEA electronic annotation

Genes annotated directly (3):
- FBXW7 (F-box and WD repeat domain containing 7): enables, IEA
- NEDD4 (NEDD4 E3 ubiquitin protein ligase): enables, IEA
- PIN1 (peptidylprolyl cis/trans isomerase, NIMA-interacting 1): enables, IEA
